# Bruck syndrome 1

Organism: Homo sapiens
Source: GenCC gene-disease validity submissions

Genes (1):
- FKBP10 (FKBP prolyl isomerase 10): strong (autosomal recessive, Labcorp Genetics (formerly Invitae)) PMID:2523859 PMID:22085994; definitive (autosomal recessive, G2P) PMID:20362275 PMID:20839288

Identifier: MONDO:0009806
